Structure: hyp7 syncytium
Species: Brugia malayi
Database: WormBase anatomy annotations
Description: entire syncytium of hyp7
Identifier: WBbt:0005734
Parent terms: is a independent continuant; is a hypodermal cell; is a syncytium

Genes expressed here (1):
- Bma-dpy-18.2 (Uncharacterized protein): WBPaper00005678
